Organism: Bos taurus
Source: Gene Ontology annotations
Aspect: biological process
Evidence codes: IEA electronic annotation

Genes annotated directly (1):
- NLK (nemo like kinase): involved in, IEA

Further genes annotated to more specific terms (14):
A0AAA9TJD5, A0AAF6YHR7, AQP1, CAPN3, CASP3, EPO, MYLK, OXSR1, PTGS2, SCN7A, SLC4A11, TRPV3, WNK1, WNK3

GO term: cellular response to osmotic stress
Any process that results in a change in state or activity of a cell (in terms of movement, secretion, enzyme production, gene expression, etc.) as a result of a stimulus indicating an increase or decrease in the concentration of solutes outside the organism or cell.
Identifier: GO:0071470
Synonyms: cellular osmotic response; cellular osmotic stress response
Parent terms: is a response to osmotic stress; is a cellular response to chemical stress; is a cellular response to abiotic stimulus
Child terms with annotated genes: osmosensory signaling pathway (3); intrinsic apoptotic signaling pathway in response to osmotic stress (1); cellular response to non-ionic osmotic stress (1); cellular response to salt stress (3); cellular hyperosmotic response (7); cellular hypotonic response (2)
